Organism: Homo sapiens
Source: Harmonizome dataset CTD Gene-Disease Associations
Set type: disease
Association: gene-disease associations by manual literature curation
Measurement: association by literature curation

Genes (706):
UGT1A1, SLCO1B3, ABCC2, CSF3, TNF, CASP3, BCL2L1, TP53, BCL2, PARP1, CASP8, IL6, MYC, CASP9, BAX, CDKN1A, JUN, AKT1, BIRC5, CDKN1B, CCNB1, RELA, BIRC2, CDK2, GSTM1,
H2AX, FAS, FASLG, CAT, MPO, CCL2, TNFSF10, ABCB1, TYMS, RB1, RRM2, NFKBIA, TOP2A, IL1B, GSTP1, UBE2C, ERBB2, MDM2, SOD2, TFAP2A, PRC1, GADD45A, VCAM1, PPARG, BIRC3,
EGR1, ABCC1, CXCL8, VEGFA, MAPK3, CCND1, GSK3B, MAPK1, NAMPT, BTG2, IL4, DUSP4, IFNG, HMOX1, CCNA2, IGFBP3, ABCB11, TRIM2, SRGN, CDK1, BAD, INSIG1, BRCA1, VDR, MCL1,
CASP7, XIAP, S100A4, E2F1, MGMT, TNFSF9, S100P, FASN, NQO1, NRP1, CYP1A2, HSPA5, TGFB1, CYP3A4, TNFRSF10B, CXCL12, VCAN, FDFT1, PCNA, SERPINE1, ATF3, NR1I2, CYP2C9, RGS2, ICAM1,
THBS1, FYN, DDIT3, CCNG1, PLAT, ABCC3, CFLAR, TIMP1, SRXN1, MMP9, PMP22, EDNRB, DCN, BAK1, MCM5, ALDH1A1, DUSP1, NR3C1, VLDLR, UNG, F3, FOS, LCN2, POR, ID2,
NFKB1, CD44, DDIT4, CYCS, MMP3, CCL3, TFPI2, MAPK14, ATF5, KLF6, PRNP, SPARC, TAP1, TNFAIP3, PLA2G4A, TYMP, MKI67, RAD51, LEP, MMP2, PTEN, NOS2, BSCL2, TERT, ADAMTS1,
DNMT1, MAPK8, FANCG, KRT8, CEBPB, TGFBR3, RUNX3, FSCN1, IL15RA, PPP1R15A, NUSAP1, ABCG2, DUSP2, CDK4, CDH1, OSBPL10, CCND2, CXCL10, CCNE1, SERPINB2, KIF20A, CDKN3, SOD1, ATP1A1, MAPK9,
HIF1A, ENPP2, STAT3, G0S2, FOSL1, IL1A, ACKR3, CITED2, IL12B, CSF2, CPS1, PLAU, NFE2L2, HMGA2, CEBPA, CTSL, ALAD, ALB, TNNI3, IGFBP5, RARB, BCAT1, S100A11, ATP7A, NOS3,
EGFR, CTNNB1, CXCL1, PIK3R1, HSPA8, SPP1, TTK, IL15, CCN2, WNT5A, CD36, PELO, CASP6, TIMP3, MTHFD2, CDC20, GJA1, STAT1, CLU, ADM, ID3, LIMCH1, KIF23, ISG15, KLF2,
SCD, NPPB, GADD45B, NEDD9, CHAC1, HMGN3, MAGEA6, CYP3A5, IER3, IRS1, ADIPOQ, COL1A1, ODC1, CCNB2, S100A10, LMNB1, ASS1, CENPF, XRCC1, UCP1, STC2, IL1RN, NPY, CD151, TGFB2,
HSPA1B, HSPA1A, PTGS2, IGFBP4, CD55, CD274, SLC20A1, SKP2, GPNMB, FOSL2, H4C3, CRYAB, SGK1, GCLC, CXCR4, BID, EGF, ECH1, CSF1, PDK1, SP1, ATF4, ALDH3A1, CYP2E1, NR1I3,
ST3GAL5, MXI1, IL2, BUB1B, RBM34, CD14, CDA, PLA1A, PLK1, HLA-A, SORBS1, RFC5, COL4A2, SLIT2, CYP7A1, NIBAN1, PDE4B, SMAD2, CP, SPON1, GSN, LIF, BTG1, ELOVL6, PPARA,
CD8A, BLM, CDC6, ABCC4, BAMBI, CYP1A1, GFRA1, SPON2, PDLIM7, IFRD1, TPD52, LMNA, MCM6, MOK, MT1A, IFITM1, AURKA, CTSH, MELK, IGFBP7, HSPD1, CDKN1C, RBM17, GRB10, PLK4,
DNAJB1, IL13RA1, TK1, TAGLN, TNFRSF1A, HMGCS2, ZDHHC14, AIF1L, LMCD1, GSTT1, BMP4, ITGB5, TPM1, ABCB4, CYP2C8, HHEX, MAP2K1, NGF, PRDX2, IRF1, PTPRC, CDKN2A, MMP1, LHFPL2, G6PC1,
S100A9, FPR1, GEM, ACADVL, DUSP10, PPARD, GDF15, SULT1A1, IL18, BUB3, ZFP36L1, AXL, CASP2, CXCR6, RUNX1, RELN, H1-2, TFPI, SERPINE2, RFC3, MPZL2, BNIP3, VIM, TNFSF11, OGG1,
FGF2, XRCC5, LYN, IGF2BP3, GFI1, NFIB, TNFRSF11B, EPO, APAF1, BBC3, FHL1, CYBA, SDC2, IL10, CD40LG, ACSL3, ITGA5, IL6R, GLS, APP, LPL, VASN, HSPB1, AOX1, KPNA2,
ANXA1, CCND3, GBP2, MAD2L1, FBN1, FCGR2B, SESN1, COL3A1, GPX3, HMMR, RRM1, INPP1, ACTA2, PTGS1, ANXA4, CFB, BCL6, AREG, PECAM1, FADS1, RAD50, EMP1, PRL, TENT5A, RASSF4,
NUPR1, SLBP, ARHGEF2, EDN1, SMPDL3A, IL12A, PLAUR, CYP8B1, ACAA2, HGF, HSPA2, CSTA, NR4A3, CDC25A, SMOC2, BCL2A1, DKK1, IL33R, FN1, ACTB, SLC12A1, SRPX, XAF1, GABARAPL1, NUDT4,
SORBS2, LDHB, IL1R2, GPT, CAV1, SCARB1, LBH, HADH, PHGDH, GJB1, MCM4, NCF2, BUB1, UCP2, RAD54L, PMEL, MAP2K6, SCNN1A, HSD17B4, SLC7A5, SLC5A5, AR, PKP2, COL1A2, KRT19,
GPX1, RSRP1, DKK3, TRIB2, SLCO3A1, SULF1, GULP1, ALDH2, PRKCD, CCL5, TAFA5, DHCR24, IL17RB, CASP1, TNFRSF10A, CCNG2, CXCL5, TNC, IL13, EMP2, HDAC4, GHR, RAD23A, RANBP1, F2,
DIABLO, IL16, ASL, SDS, RIPK2, CKB, NR4A1, ST3GAL1, KDELR3, CAMK2N1, DHRS2, GCG, KLF4, PLIN2, APOBEC3C, DBF4, TPM2, FCER1G, GCNT2, KDR, CMKLR2, MGP, OTC, H2BC21, CDCA7,
BASP1, SLC25A1, IFI30, ANK3, NOX4, MSMO1, CDK5, MCM2, STOM, DPYD, CHAF1A, CHI3L1, EMP3, RBPMS, ARL6IP5, SLC40A1, TP53I3, FSHB, AURKB, INHBA, PSMD12, SLC2A3, F2R, CCNE2, FLT1,
NOCT, KLK3, CTH, RRM2B, TPD52L1, BCL2L2, SMC4, FAM171A1, IGDCC4, BMP2, IL5, SORT1, LYZ, PON1, PPIF, KIF20B, DHFR, TUBA4A, APOE, EGR2, WRN, TJP1, CCL7, TRAF2, BTG3,
CXCL11, MTUS1, XDH, GTSE1, TOB1, GUCY1B1, RPS6, LGALS3, TMEM97, P2RX7, ISG20, PROCR, SLC16A3, LUM, CCL20, HBEGF, SREBF1, TRAF1, POLB, IGF2R, TNFRSF19, XPC, KYNU, CALB1, CALR,
PDGFB, TFE3, MCAM, CYP4F3, PLSCR2, ARG1, ATP2A2, PLTP, PRKCE, STMN1, PRKCB, S100A8, SLC28A1, GPER1, CD69, MAPKAPK2, PSAP, ANKRD28, IL23A, SMAD3, EPHX2, MFGE8, TPX2, TACC3, NHERF1,
ITGA2, APEX1, BLMH, NFAT5, SLC2A6, TRIM38, CTHRC1, USP36, TAC1, HLA-G, RAC1, MAP2K3, IFNGR1, TGFA, THY1, LHB, TGM2, HLA-DRA, RBL1, COL6A3, ACACB, SLC7A11, CDCA8, BCL2L11, ASNS,
ACSL1, PHLDA3, PF4, MCM10, LIG1, HDAC9, PARM1, INHBC, BIK, TRIB1, SPC25, CEACAM1, TXNIP, ANPEP, CDCA3, MGST1, MPC2, CKMT1B, DOK4, ALCAM, ALPK2, ITGAV, NXN, GSTA2, RASSF1,
FEN1, SLC1A5, CHEK2, AKAP12, PHACTR2, RGS16, RORA, SDC1, POLD3, ARHGAP24, HMGCR, CDK14, EPHX1, HSP90B1, PROM1, RACGAP1, EIF4EBP1, SLC27A2, CAPN1, ALPL, NDRG1, NRF1, NRIP1, ASPM, ALOX5AP,
SLC29A1, LBP, PLEKHA2, MIR22HG, MAF, KITLG

Set: Hyperbilirubinemia
An inherited metabolic disorder that involves elevated levels of bilirubin resulting from disruption of bilirubin metabolism. (Human Disease Ontology, DOID_2741)
Link: http://ctdbase.org/detail.go?type=disease&acc=MESH:D006932
